Nmrk2
Mus musculus, miEAA, miRTarBase mature

microRNAs (15):
- mmu-miR-1195
- mmu-miR-1199-5p
- mmu-miR-139-5p
- mmu-miR-142a-5p
- mmu-miR-298-5p
- mmu-miR-3082-5p
- mmu-miR-3089-5p
- mmu-miR-340-5p
- mmu-miR-363-5p
- mmu-miR-5135
- mmu-miR-665-3p
- mmu-miR-709
- mmu-miR-759
- mmu-miR-804
- mmu-miR-876-5p
